Gene set: SH3BP5
Species: Homo sapiens
Database: Harmonizome dataset Pathway Commons Protein-Protein Interactions
Description: SH3-domain binding protein 5 (BTK-associated).  (NCBI Entrez Gene Database, 9467)
Link: http://www.ncbi.nlm.nih.gov/gene/9467
Set type: interacting protein
Association: protein-protein associations from low-throughput or high-throughput protein-protein interaction data
Measurement: association by data aggregation

Genes (149):
- ADRA1B (adrenoceptor alpha 1B)
- AGA (aspartylglucosaminidase)
- AHSG (alpha 2-HS glycoprotein)
- ALB (albumin)
- AMPD3 (adenosine monophosphate deaminase 3)
- AP1M1 (adaptor related protein complex 1 subunit mu 1)
- AP4E1 (adaptor related protein complex 4 subunit epsilon 1)
- APOA1 (apolipoprotein A1)
- APOA2 (apolipoprotein A2)
- APOA4 (apolipoprotein A4)
- APOC1 (apolipoprotein C1)
- APOC2 (apolipoprotein C2)
- APOC3 (apolipoprotein C3)
- APOE (apolipoprotein E)
- APP (amyloid beta precursor protein)
- ATM (ATM serine/threonine kinase)
- BLNK (B cell linker)
- BTK (Bruton tyrosine kinase)
- C4A (complement C4A (Chido/Rodgers blood group))
- CABLES1 (Cdk5 and Abl enzyme substrate 1)
- CACNA1I (calcium voltage-gated channel subunit alpha1 I)
- CAMTA1 (calmodulin binding transcription activator 1)
- CD79A (CD79a molecule)
- CD79B (CD79b molecule)
- CDC45 (cell division cycle 45)
- CDC5L (cell division cycle 5 like)
- CDCP1 (CUB domain containing protein 1)
- CEP44 (centrosomal protein 44)
- CFB (complement factor B)
- CFD (complement factor D)
- CFH (complement factor H)
- CHKB (choline kinase beta)
- CLCA2 (chloride channel accessory 2)
- CNOT1 (CCR4-NOT transcription complex subunit 1)
- CRB1 (crumbs cell polarity complex component 1)
- CROT (carnitine O-octanoyltransferase)
- CST3 (cystatin C)
- DCD (dermcidin)
- DDB1 (damage specific DNA binding protein 1)
- DERL1 (derlin 1)
- DGKG (diacylglycerol kinase gamma)
- DICER1 (dicer 1, ribonuclease III)
- DISC1 (DISC1 scaffold protein)
- DMD (dystrophin)
- DST (dystonin)
- ETF1 (eukaryotic translation termination factor 1)
- EXOC1 (exocyst complex component 1)
- EXOC6 (exocyst complex component 6)
- F2 (coagulation factor II, thrombin)
- F7 (coagulation factor VII)
- FGA (fibrinogen alpha chain)
- FN1 (fibronectin 1)
- GABBR1 (gamma-aminobutyric acid type B receptor subunit 1)
- GARIN5B (golgi associated RAB2 interactor family member 5B)
- GCN1 (GCN1 activator of EIF2AK4)
- GFAP (glial fibrillary acidic protein)
- GJC2 (gap junction protein gamma 2)
- GRAP2 (GRB2 related adaptor protein 2)
- GSN (gelsolin)
- HBA2 (hemoglobin subunit alpha 2)
- HP (haptoglobin)
- HPX (hemopexin)
- IGDCC4 (immunoglobulin superfamily DCC subclass member 4)
- IGHG1 (immunoglobulin heavy constant gamma 1 (G1m marker))
- IGKC (immunoglobulin kappa constant)
- ITGA2 (integrin subunit alpha 2)
- ITGB5 (integrin subunit beta 5)
- ITIH1 (inter-alpha-trypsin inhibitor heavy chain 1)
- JARID2 (jumonji and AT-rich interaction domain containing 2)
- KCNMA1 (potassium calcium-activated channel subfamily M alpha 1)
- KIAA0232 (KIAA0232)
- KLK3 (kallikrein related peptidase 3)
- KRT1 (keratin 1)
- KRT10 (keratin 10)
- KRT13 (keratin 13)
- KRT14 (keratin 14)
- KRT16 (keratin 16)
- KRT5 (keratin 5)
- KRT6A (keratin 6A)
- KRT6B (keratin 6B)
- KRT9 (keratin 9)
- LAT (linker for activation of T cells)
- LDB3 (LIM domain binding 3)
- LYN (LYN proto-oncogene, Src family tyrosine kinase)
- MAPK10 (mitogen-activated protein kinase 10)
- MAPK12 (mitogen-activated protein kinase 12)
- MAPK8 (mitogen-activated protein kinase 8)
- MAPK9 (mitogen-activated protein kinase 9)
- MIA2 (MIA SH3 domain ER export factor 2)
- MYL4 (myosin light chain 4)
- MYLK3 (myosin light chain kinase 3)
- NCOA3 (nuclear receptor coactivator 3)
- NLRC4 (NLR family CARD domain containing 4)
- NPHS1 (NPHS1 adhesion molecule, nephrin)
- NRF1 (nuclear respiratory factor 1)
- OBSL1 (obscurin like cytoskeletal adaptor 1)
- OR2T6 (olfactory receptor family 2 subfamily T member 6)
- OR3A2 (olfactory receptor family 3 subfamily A member 2)
- OR8D2 (olfactory receptor family 8 subfamily D member 2)
- PALB2 (partner and localizer of BRCA2)
- PCDH1 (protocadherin 1)
- PCED1B (PC-esterase domain containing 1B)
- PDE4B (phosphodiesterase 4B)
- PDZRN4 (PDZ domain containing ring finger 4)
- PEG3 (paternally expressed 3)
- PF4V1 (platelet factor 4 variant 1)
- PHC3 (polyhomeotic homolog 3)
- PLA2G4F (phospholipase A2 group IVF)
- PLAG1 (PLAG1 zinc finger)
- PLCG2 (phospholipase C gamma 2)
- PPBP (pro-platelet basic protein)
- PRSS3 (serine protease 3)
- PRSS3P2 (PRSS3 pseudogene 2)
- QTRT2 (queuine tRNA-ribosyltransferase accessory subunit 2)
- RANBP2 (RAN binding protein 2)
- RANBP3 (RAN binding protein 3)
- RESF1 (retroelement silencing factor 1)
- RLF (RLF zinc finger)
- RYR2 (ryanodine receptor 2)
- SACS (sacsin molecular chaperone)
- SCAF1 (SR-related CTD associated factor 1)
- SCN5A (sodium voltage-gated channel alpha subunit 5)
- SERPING1 (serpin family G member 1)
- SETX (senataxin)
- SGO2 (shugoshin 2)
- SLA2 (Src like adaptor 2)
- SLC1A5 (solute carrier family 1 member 5)
- SLC25A13 (solute carrier family 25 member 13)
- SLC9A8 (solute carrier family 9 member A8)
- SORBS3 (sorbin and SH3 domain containing 3)
- SOS1 (SOS Ras/Rac guanine nucleotide exchange factor 1)
- SPAST (spastin)
- SPATA31A7 (SPATA31 subfamily A member 7)
- SPTBN1 (spectrin beta, non-erythrocytic 1)
- ST13 (ST13 Hsp70 interacting protein)
- SYK (spleen associated tyrosine kinase)
- SYNE1 (spectrin repeat containing nuclear envelope protein 1)
- THRAP3 (thyroid hormone receptor associated protein 3)
- TIAM1 (TIAM Rac1 associated GEF 1)
- TLN2 (talin 2)
- TNKS (tankyrase)
- TRAPPC11 (trafficking protein particle complex subunit 11)
- TSC22D1 (TSC22 domain family member 1)
- TTN (titin)
- TTPAL (alpha tocopherol transfer protein like)
- TTR (transthyretin)
- UBC (ubiquitin C)
- ZNF232 (zinc finger protein 232)
- ZNF292 (zinc finger protein 292)
